iModulon: Anr-4 iModulon
Species: Pseudomonas aeruginosa PAO1
Database: iModulonDB, dataset precise411
Regulator: Anr and Dnr
Function: Nitrite reductases
Category: Amino Acid and Nucleotide Biosynthesis
Overlap with the known regulon: precision 100%, recall 50%
Method: independent component analysis of an RNA expression compendium
Expression variance explained: 0.17%

Member genes:
- nirN (PA0509): cytochrome C [Energy production and conversion]
- PA0510: uroporphyrin-III C-methyltransferase [Coenzyme transport and metabolism]
- nirJ (PA0511): heme d1 biosynthesis protein NirJ [Energy production and conversion]
- PA0512: heme d1 biosynthesis protein NirH [Transcription]
- PA0513: heme d1 biosynthesis protein NirG [Transcription]
- nirL (PA0514): heme d1 biosynthesis protein NirL [Transcription]
- PA0515: heme d1 biosynthesis protein NirD [Transcription]
- nirF (PA0516): heme d1 biosynthesis protein NirF [Function unknown]
